Organism: Homo sapiens
Source: miEAA, miRTarBase mature

microRNAs (68):
- hsa-miR-6788-5p
- hsa-miR-30b-3p
- hsa-miR-4728-5p
- hsa-miR-6743-5p
- hsa-miR-3689b-3p
- hsa-miR-30c-1-3p
- hsa-miR-3122
- hsa-miR-6799-5p
- hsa-miR-455-3p
- hsa-miR-6516-5p
- hsa-miR-4492
- hsa-miR-3689a-3p
- hsa-miR-6785-5p
- hsa-miR-135b-3p
- hsa-miR-4518
- hsa-miR-378g
- hsa-miR-1910-3p
- hsa-miR-27b-3p
- hsa-miR-7977
- hsa-miR-1226-5p
- hsa-miR-6513-5p
- hsa-miR-3616-3p
- hsa-miR-4662b
- hsa-miR-3620-5p
- hsa-miR-1273h-5p
- hsa-miR-1827
- hsa-miR-6511a-5p
- hsa-miR-27a-3p
- hsa-miR-6871-5p
- hsa-miR-128-3p
- hsa-miR-6780a-5p
- hsa-miR-1587
- hsa-miR-2467-3p
- hsa-miR-383-3p
- hsa-miR-4756-3p
- hsa-miR-4498
- hsa-miR-4446-3p
- hsa-miR-1266-5p
- hsa-miR-513a-5p
- hsa-miR-4647
- hsa-miR-4426
- hsa-miR-4537
- hsa-miR-6499-3p
- hsa-miR-3913-5p
- hsa-miR-6779-5p
- hsa-miR-30c-2-3p
- hsa-miR-3689c
- hsa-miR-508-3p
- hsa-miR-4688
- hsa-miR-5186
- hsa-miR-450a-1-3p
- hsa-miR-6085
- hsa-miR-6883-5p
- hsa-miR-6823-5p
- hsa-miR-3681-3p
- hsa-miR-6813-5p
- hsa-miR-4741
- hsa-miR-6829-5p
- hsa-miR-4675
- hsa-miR-762
- hsa-miR-216a-3p
- hsa-miR-5001-5p
- hsa-miR-887-5p
- hsa-miR-7106-5p
- hsa-miR-4656
- hsa-miR-4721
- hsa-miR-149-3p
- hsa-miR-6789-5p

microRNA set: TMEM91
